Organism: Homo sapiens
Source: Enrichr library lncHUB lncRNA Co-Expression
Set type: genes whose expression correlates most with the named gene across public RNA-seq samples
Resource: https://amp.pharm.mssm.edu/lnchub/

Genes (100):
AGPAT1, ALX1, ANXA5, AP1S2, ARAP3, ARMC9, ATP1A1, BBS5, BBS9, BCAP29, BFSP1, BIN3, C10orf90, C8orf48, CA14, CCDC192, CD63, CDH19, CHCHD6, CNIH3, CSPG4, CTSB, CTXND1, DCTD, DUSP6,
EFR3B, EIF2B2, ETV5, EXTL1, FARP2, FBXO7, FMN1, FOXD3, G6PC3, GNG7, HMCN1, IGSF11, INPP5F, ITGB3, LDHAL6A, LMO3, LOXL4, LRPAP1, LURAP1, LZTS1, MIA, MIA-RAB4B, MITF, MLANA, MMP16,
MOK, MPV17, MRPS6, MYEF2, MYO10, NAB2, NANOS1, NKX2-1, NRP2, PAX3, PHC2, PHLDA1, PKNOX2, PLEKHA4, PLOD3, PPT2-EGFL8, PRTG, PTCHD4, PYROXD2, RXRG, S100A1, S100A13, S100B, SERPINE2, SH3TC2,
SHC4, SLC24A5, SLC27A1, SMIM29, SNHG32, SNX1, SOX10, SPRED1, SPRED2, SPRED3, SPRY2, SPRY4, ST3GAL5, ST3GAL6, ST6GALNAC3, STIM2, STK32A, STRIP1, TMEM128, TMEM229B, TMPO, TRIB2, TRIM51, TYRO3, ZC3H13

Gene list: SPRY4-AS1
